# panic symptoms

Organism: Homo sapiens
Source: DisGeNET, all sources
Class: Sign or Symptom

Score below 0.1, mostly text-mined (6):
AVP, PTK7, GRM2, IL6, LEP, SLC6A1

UMLS: C2945698
